Organism: Homo sapiens
Source: GeneSigDB
Tissue: Lung
Study organism: Human
Platform: Custom Oligo Array
Source paper: PMID 11678601, Table31

Genes (8):
ATP1B1, ATP5MC1, ACADM, FABP3, AMPD3, DLD, PDK2, LEP

Signature: Lung_Ye01_9genes
Table 3. Energy metabolism genes; energy metabolism-related genes  including the obese gene  induced by Cr (VI) treatment
